Organism: Homo sapiens
Source: Enrichr library Rummagene signatures
Set type: gene sets mined from supplementary tables of open-access papers
Resource: https://rummagene.com/

Labelled down (13):
HMGB2, HSPA5, CDKN3, BUB3, ARHGEF10, RBM12, CKS1B, HMMR, ANKRD28, PPP1CB, CBFB, BIRC5, FZD7

Gene set: PMC4637303-oncotarget-06-19528-s004.xlsx-g1s Down txt-M G1 ogfod1KD Downregulated Genes
Study: PMC4637303
